Organism: Mus musculus
Source: Alliance of Genome Resources disease annotations
Evidence codes: IEA electronic annotation

Associated genes (10):
- Agr2 (anterior gradient 2): implicated via orthology, IEA based on AGR2 (Hsa)
- Fut2 (fucosyltransferase 2): implicated via orthology, IEA based on FUT2 (Hsa)
- Fut2b (fucosyltransferase 2B): implicated via orthology, IEA based on FUT2 (Hsa)
- Lct (lactase): implicated via orthology, IEA based on Lct (Rno)
- Mme (membrane metallo endopeptidase): implicated via orthology, IEA based on Mme (Rno)
- Nfkbia (nuclear factor of kappa light polypeptide gene enhancer in B cells inhibitor, alpha): implicated via orthology, IEA based on NFKBIA (Hsa)
- Slc10a2 (solute carrier family 10, member 2): implicated via orthology, IEA based on SLC10A2 (Hsa)
- Slc26a3 (solute carrier family 26, member 3): implicated via orthology, IEA based on SLC26A3 (Hsa)
- Slc51b (solute carrier family 51, beta subunit): implicated via orthology, IEA based on SLC51B (Hsa)
- Treh (trehalase (brush-border membrane glycoprotein)): implicated via orthology, IEA based on TREH (Hsa)

Further genes annotated to more specific terms (24):
- Acsl5 (acyl-CoA synthetase long-chain family member 5)
- Cdc42 (cell division cycle 42)
- Dgat1 (diacylglycerol O-acyltransferase 1)
- Dock8 (dedicator of cytokinesis 8)
- Epcam (epithelial cell adhesion molecule)
- Fos (Fos proto-oncogene, AP-1 transcription factor subunit)
- Foxp3 (forkhead box P3)
- Grwd1 (glutamate-rich WD repeat containing 1)
- Gucy2c (guanylate cyclase 2c)
- Mon1a (MON1 homolog A, secretory traffciking associated)
- Myo1a (myosin IA)
- Myo5a (myosin VA)
- Myo5b (myosin VB)
- Myo5c (myosin VC)
- Neurog3 (neurogenin 3)
- Percc1 (proline and glutamate rich with coiled coil 1)
- Plvap (plasmalemma vesicle associated protein)
- Skic2 (SKI2 subunit of superkiller complex)
- Skic3 (SKI3 subunit of superkiller complex)
- Slc5a1 (solute carrier family 5 (sodium/glucose cotransporter), member 1)
- Slc9a3 (solute carrier family 9 (sodium/hydrogen exchanger), member 3)
- Spint2 (serine protease inhibitor, Kunitz type 2)
- Stx3 (syntaxin 3)
- Wnt2b (wingless-type MMTV integration siteWNT)

Disease: diarrhea
A gastrointestinal system disease described as the condition of having frequent loose or liquid bowel movements. Acute diarrhea is a common cause of death in developing countries and the second most common cause of infant deaths worldwide. The loss of fluids through diarrhea can cause severe dehydration which is one cause of death in diarrhea sufferers. Along with water, sufferers also lose dangerous amounts of important salts, electrolytes, and other nutrients. There are at least four types of diarrhea: secretory diarrhea, osmotic diarrhea, motility-related diarrhea, and inflammatory diarrhea.
Identifier: DOID:13250
Synonyms: diarrheas; diarrhoea
Parent terms: is a gastrointestinal system disease; is a Digestive Signs and Symptoms
Child terms with annotated genes: secretory diarrhea (6); congenital diarrhea (19); glucose-galactose malabsorption (1); functional diarrhea (1); Infantile Diarrhea (4)
